Pathway: Heroin Metabolism Pathway
Species: Homo sapiens
Database: PathWhiz, Enrichment Map gene sets
Identifier: PW000599

Genes (4):
- CES1 (carboxylesterase 1)
- OPRM1 (opioid receptor mu 1)
- BCHE (butyrylcholinesterase)
- CES2 (carboxylesterase 2)
